GO term: N-acetylgalactosaminide beta-1,3-galactosyltransferase activity
Species: Aspergillus nidulans FGSC A4
Database: Gene Ontology annotations
Description: Catalysis of the reaction: an N-acetyl-alpha-D-galactosaminyl derivative + UDP-alpha-D-galactose = a beta-D-galactosyl-(1->3)-N-acetyl-alpha-D-galactosaminyl derivative + UDP + H+.
Identifier: GO:0016263
Synonyms: glycoprotein-N-acetylgalactosamine 3-beta-galactosyltransferase activity
Parent terms: is a UDP-galactosyltransferase activity; is a beta-1,3-galactosyltransferase activity; is a catalytic activity, acting on a glycoprotein
Aspect: molecular function
Evidence codes: IEA electronic annotation

Genes annotated directly (3):
- ANIA_04824 (glycosyltransferase family 31 protein): enables, IEA
- ANIA_08627 (uncharacterized protein): enables, IEA
- ANIA_11144 (uncharacterized protein): enables, IEA
